Set: Intellectual disability-strabismus syndrome ORPHA:363528
Species: Homo sapiens
Database: Enrichr library Orphanet Augmented 2021
Set type: genes associated with a disease
Resource: http://www.orphadata.org/

Genes (101):
ABHD16B ADAT3 ADCK5 ADRM1 ANTKMT ARHGDIA ATAD3A ATP13A1 BOP1 BRAT1 C1orf159 CAPN15 CCDC124 CCDC85B COMTD1 COPE CPTP CSNK1G2 CTU1 CTU2 DCAF15 DOHH DUS3L E4F1 ENDOG
FAAP100 FAM174C FBXL15 FBXL6 GLI4 GNB2 H2AX HSF1 IRF2BP1 JOSD2 KLF16 KLHL17 LMF2 LRRC45 MAP1S MAP2K2 MBD3 MED16 MPG MRPL12 MRPL4 MZT2B NCLN NDOR1 NICOL1
NOC4L NUBP2 PDF POLD1 POLRMT PPP1R35 PRR22 PTBP1 PUSL1 RAVER1 RBM42 REEP4 REXO1 RNF126 RPUSD1 SCAND1 SDF2L1 SF3A2 SIRT6 SLC33A2 SLC52A2 SLC75A1 SLX9 SNAPC2 SPATA2L
SSBP4 SSNA1 TAF6L TBL3 TEDC1 TELO2 TMEM160 TMEM259 TMUB1 TRABD TRMT61A TSSK6 UBALD1 WDR18 WDR24 YDJC ZBTB45 ZC3H3 ZNF408 ZNF598 ZNF628 ZNF653 ZNF668 ZNF787 ZNF837
ZNHIT2
